Organism: Homo sapiens
Source: DISEASES (Jensen lab), experiments channel; confidence from 1 to 5

Genes annotated directly: confidence 2, TIGA (26):
ADAMTS12, AMACR, C1QTNF3, CDK10, CENPBD1P, CHMP1A, DBNDD1, DEF8, DRC4, DUSP22, EXOC2, FANCA, HERC2, IRF4, MC1R, OCA2, RXFP3, SLC45A2, SPATA2L, SPATA33, SPG7, SPIRE2, TCF25, TUBB3, VPS9D1,
ZNF276

Genes annotated directly: confidence 1, TIGA (9):
DPEP1 RPL13 ANKRD11 NOX4 TYR KATNAL1 CPNE7 ZNF778 GRM5

Term: photosensitivity disease
Abnormal responses to sunlight or artificial light due to extreme reactivity of light-absorbing molecules in tissues. It refers almost exclusively to skin photosensitivity, including sunburn, reactions due to repeated prolonged exposure in the absence of photosensitizing factors, and reactions requiring photosensitizing factors such as photosensitizing agents and certain diseases. With restricted reference to skin tissue, it does not include photosensitivity of the eye to light, as in photophobia or photosensitive epilepsy.
Identifier: DOID:3159
Synonyms: actinic dermatitis; Actinic Reticuloid Syndrome; Actinic Reticuloid Syndromes; Chronic Actinic Dermatitis; Photodermatitis; Photosensitivity Disorder
Parent terms: is a dermatitis; is a skin disease
